Organism: Saccharomyces cerevisiae S288C
Source: Saccharomyces Genome Database phenotype annotations

Genes whose perturbation gives this phenotype (30):
- ALG2 (GDP-Man:Man(1)GlcNAc(2)-PP-dolichol alpha-1,3-mannosyltransferase): unspecified, classical genetics PMID:7877969
- APN1 (DNA-(apurinic or apyrimidinic site) lyase APN1): null, classical genetics, highly sensitive compared to wt cells PMID:36708127
- BUB1 (protein kinase BUB1): null, classical genetics, highly sensitive compared to wt cells PMID:36708127
- GCS1 (GTPase-activating protein GCS1): null, classical genetics, growth inhibited by about 40% PMID:16436714; null, homozygous diploid PMID:20700541
- MAD2 (spindle checkpoint protein MAD2): null, classical genetics, highly sensitive compared to wt cells PMID:36708127
- MLH1 (mismatch repair ATPase MLH1): null, classical genetics, moderately sensitive compared to wt cells PMID:36708127
- MNN9 (mannosyltransferase complex subunit MNN9): unspecified, classical genetics PMID:7877969
- MRE11 (MRX complex nuclease subunit): null, classical genetics, moderately sensitive compared to wt cells PMID:36708127
- NHX1 (bifunctional K:H/Na:H antiporter NHX1): null, classical genetics, growth inhibited by 80% PMID:16436714
- OGG1 (8-oxoguanine glycosylase OGG1): null, classical genetics, highly sensitive compared to wt cells PMID:36708127
- RAD1 (ssDNA endodeoxyribonuclease RAD1): null, classical genetics, moderately sensitive compared to wt cells PMID:36708127
- RAD51 (recombinase RAD51): null, classical genetics, moderately sensitive compared to wt cells PMID:36708127
- RAD54 (DNA-dependent ATPase RAD54): null, classical genetics, moderately sensitive compared to wt cells PMID:36708127
- SAC1 (phosphatidylinositol-3-phosphatase SAC1): null, classical genetics, growth strongly inhibited PMID:16436714
- SEC53 (phosphomannomutase SEC53): unspecified, classical genetics PMID:7877969
- SSZ1 (ribosome-associated complex protein SSZ1): null, classical genetics, growth inhibited by over 90% PMID:16436714
- TLG2 (t-SNARE syntaxin TLG2): null, classical genetics, growth inhibited by about 50% PMID:16436714
- TRM9 (tRNA (carboxymethyluridine(34)-5-O)-methyltransferase): null, classical genetics, >60% growth inhibition compared to <15% in wt cells when treated with sub-lethal concentrations PMID:36708127
- VPS16 (tethering complex subunit VPS16): null, classical genetics, growth strongly inhibited PMID:16436714
- VPS41 (Vps41p): null, classical genetics, growth inhibited by 50% PMID:16436714
- VPS45 (Vps45p): null, classical genetics, growth strongly inhibited PMID:16436714
- VPS51 (Vps51p): null, classical genetics, growth strongly inhibited PMID:16436714
- VPS52 (Vps52p): null, classical genetics, growth strongly inhibited PMID:16436714
- VPS53 (Vps53p): null, classical genetics, growth strongly inhibited PMID:16436714
- VPS54 (Vps54p): null, classical genetics, growth strongly inhibited PMID:16436714
- VPS8 (CORVET complex membrane-binding subunit VPS8): null, classical genetics, growth inhibited by 50% PMID:16436714
- VRG4 (GDP-mannose transporter): unspecified, classical genetics PMID:7877969
- YDR455C: null, classical genetics, growth inhibited by over 80% PMID:16436714
- YPT6 (Rab family GTPase YPT6): null, classical genetics, growth inhibited by about 50% PMID:16436714
- ZUO1 (zuotin): null, classical genetics, growth strongly inhibited PMID:16436714

Phenotype: resistance to chemicals: decreased (gentamycin)
Parent terms: is a resistance to chemicals: decreased
